Disease: vulva squamous cell carcinoma
Species: Danio rerio
Database: Alliance of Genome Resources disease annotations
Description: A vulva carcinoma and has material basis in squamous cells and is located in the epidermis of the vulvar tissue.
Identifier: DOID:2101
Synonyms: squamous cell carcinoma of vulva; vulvar epidermoid carcinoma; vulvar squamous cell carcinoma
Parent terms: is a vulva carcinoma; is a squamous cell carcinoma
Evidence codes: IEA electronic annotation

Associated genes (3):
- cdc25b (cell division cycle 25B): marker via orthology, IEA based on CDC25B (Hsa)
- ywhaqa (tyrosine 3-monooxygenase/tryptophan 5-monooxygenase activation protein, theta polypeptide a): implicated via orthology, IEA based on SFN (Hsa)
- ywhaqb (tyrosine 3-monooxygenase/tryptophan 5-monooxygenase activation protein, theta polypeptide b): implicated via orthology, IEA based on SFN (Hsa)
